# JAR

Organism: Homo sapiens
Source: Harmonizome dataset DepMap CRISPR Gene Dependency
Set type: cell line
Association: gene-cell line associations by sensitivity of cell line to gene knockdown
Measurement: relative cell proliferation

Genes (769):
GPX1, GRHL1, GSR, DACH2, GREB1L, GCM1, PHF11, ZNF862, LYSMD2, HTN1, CUEDC2, DUSP16, B3GNT7, OLFML2A, OPA3, SALL4, TMEM202, PHF21B, KATNA1, NRG4, TRIM71, GPAT4, KMT2C, ACP3, TACO1,
SPINK6, TICAM1, TLCD2, MBD5, ABRAXAS2, SEMA6A, CNMD, BCL2L14, SEMA4C, CPXCR1, PPOX, PGAP1, GATA2, FATE1, MIEF1, RTKN, ARID3A, RBMXL3, SPANXN3, OR4C11, ZNF34, EXO1, TRIP4, CILP2, IGFALS,
KRT78, APOF, ZSWIM7, SP6, RENBP, RMDN3, FOXN3, RXRA, CD1A, MCM8, OXSR1, FKTN, IFT122, KCNJ8, PADI4, YBEY, SOWAHD, FA2H, LRFN1, ARHGAP22, ANKZF1, HOXA2, GPS2, INPP5K, ST6GALNAC2,
SPART, OR8H2, GPBAR1, RHOXF2B, MPC2, TMEM14A, DHRS12, HROB, VSX2, OR5A1, SERPINE3, SZRD1, C20orf202, RPA4, LSMEM2, KRT76, CHP1, ATF7IP, ITGA2B, RNH1, NR6A1, ERV3-1, GRAP2, LRCH1, AMOTL1,
OR52L1, GAB2, FSTL4, FAM234B, MFAP5, ATPAF2, CSF1R, SPDYE4, ASCC1, ABI1, EPAS1, HEG1, ARGFX, PIK3CB, GPR62, CDK8, ZNF350, COA4, PTPRG, TMEM86B, RNF25, PAN2, MAGIX, ARMCX6, BLOC1S1,
DCAF10, B4GALT5, ARNT, PPARG, IQGAP1, HEBP2, NKX1-2, SLC52A3, STOML2, TULP2, SSC4D, ZNF333, VPS13A, GRK7, BHLHA15, GZMM, GYS2, LSM1, HMBS, ACY1, PLA2G2E, OR11H6, CDKN1B, KRTAP15-1, GNGT2,
CLPX, SSX7, SWSAP1, LCN2, MC5R, UROS, TCFL5, TRERF1, GYS1, RFPL3, SPANXN5, MLH1, COX14, MEX3B, TXN2, SLC39A6, DNMT3A, TMEM125, GTPBP10, SKI, NUBPL, TTLL11, RAB40A, PLD2, TOR1AIP2,
CRIM1, PAPOLA, TSSK3, KHSRP, MMACHC, MDH2, TCTN3, OR5AU1, SYTL4, ERCC4, VAPA, MRPL52, EIF5A2, GPR19, TMEM101, ZFAT, GNG5, ZDHHC23, RERG, FBXO48, ECSIT, ZBTB22, CD63, NDUFAF6, NCDN,
MTO1, SMPDL3B, IL9, MFSD2B, CEBPA, TPSG1, MRGPRE, RHOXF2, NEK6, GATD3, WDR44, DOCK3, CLVS1, NOSIP, SPHK2, DNAJC13, MYO1A, TKTL1, GMCL1, RBFA, NLRP12, LCN10, DYRK1A, FZD9, CHST6,
NUP37, VAMP1, DGKE, ATM, SEL1L3, PLEKHG4, HPS1, GLOD5, MRM3, RAB35, STK35, C22orf31, HDAC5, ZGLP1, SYT1, SPATA22, DNASE1L1, CLEC4M, HDGFL3, VMAC, MBD3, KCNA7, HCCS, CD300E, PEX5L,
BAIAP2L2, DENND6A, SH3GL1, PEBP1, ASNSD1, PPIB, MINDY1, TMEM61, PRSS27, COX19, ZNF584, PSME1, TMEM69, MTFR1, TSSC4, ROBO2, NXPH2, DPH5, FOXRED1, DENND1C, GPR21, IFITM10, GATA3, C19orf67, LRIG3,
RSBN1L, FCN2, UBXN11, PDSS2, FTSJ1, NDUFAF5, NRP2, CSTPP1, TMEM181, UNC45A, CFP, PDZD8, DNAAF5, DHX34, TCEAL4, ICMT, DOK1, CHP2, ZNF680, NCOA6, FBXO40, MTERF3, TAGLN3, ISX, LILRB2,
MSX2, SLCO4C1, OOEP, PRDX1, GDPD3, TFAP2C, KCNIP2, CHRNA10, UGT2A3, SLC25A52, MRTFA, PNPLA7, CCDC144A, PTP4A3, POLN, SH2D3C, BRINP1, MICOS13, COQ7, HYAL1, MRPL1, MISP, MTRFR, CPNE7, ENDOG,
TRIT1, CAPN13, OR5T1, AP1G2, PTOV1, CCDC9B, SEMA7A, CLPB, CD8A, TPD52L2, CDC37L1, TTLL1, FOXN2, SERPINB6, MPP3, PRRC2C, CXorf38, HEXD, MAGEB4, NDUFA3, IFIT2, AMT, CLEC6A, MPST, TNRC6B,
MTIF3, ACP7, NGRN, TRMT44, PUS1, STK11, GSTZ1, DNAI2, BCL7A, IFITM5, DRG2, VKORC1L1, HOATZ, TFB1M, TEPSIN, AKT1, STEEP1, PDCD4, FGF21, RBL2, RAD52, CSF3R, NSUN3, SELENOI, OR5I1,
OR4B1, ARHGEF17, KCNK4, MRPL42, CDHR2, DEFB132, COX18, DMRT2, ADH6, EGLN1, INF2, APOBEC3C, MPV17L2, HCLS1, NTF4, PET117, ZMYND15, BPIFA2, AVPR1A, PHLDA1, SPIN1, RIF1, SUPT20H, PIF1, NBPF3,
OR11A1, MALSU1, TRMT11, PPP1R15A, PER1, RBIS, HSPA4L, TRIM46, CHIC2, SLC30A9, GFM2, SLC32A1, ZKSCAN3, ADGRB2, VPS4B, LRRC34, TREML1, ARF6, CARMIL2, UQCC3, NEURL2, RFX8, GRSF1, WSB2, SEC23B,
FASTKD5, SLX9, MYO7A, TTC34, MTG1, KIF1C, ZNF3, IQCF2, TESK2, EXOG, NDUFB2, SELENOM, MUC7, MTFMT, NBN, CDCA3, NUDT5, WDR93, CDC42EP3, FRAT1, RAMP2, NDUFB5, DMTF1, XYLT1, OR51I1,
RHBDD2, LYZ, TOMM70, CLCC1, SPINT2, GPC2, CUL4B, PLEKHG2, ITPR3, TPM3, SORCS3, FKBP8, GADD45GIP1, RUNDC1, ACOX2, NIT1, NDUFV2, CTXN3, ATP1A3, DDX19A, CBLL1, ALDH9A1, ADGRD1, TK2, IL9R,
RILP, MTMR6, BRI3BP, CFAP157, TMEM11, MIEF2, PABPN1L, NOTO, DYNC2I1, GPATCH3, CARS2, PDHA1, H1-4, CAPN9, FAM168B, STUM, TRIM28, NDUFA9, LMO1, PGLS, ACTL8, NDUFS7, PDHB, CAMKK2, SFMBT1,
PLAAT4, COQ3, IBA57, NDUFAF7, RAD51B, FUT5, LILRA5, FASTKD1, GLUL, NDUFC1, PIKFYVE, GRAMD1A, CATIP, METTL23, MZT2B, MATN1, BRAP, DRD3, THYN1, LDLRAD3, PHTF2, TMEM130, CAMP, MAGEF1, EXOC4,
GOLGA1, LEMD3, SSX5, QTRT2, GNRH2, CCAR2, RASGEF1A, ILDR2, SCO2, KPNA2, FASTKD4, FABP1, OR9G4, OR10H1, HDHD3, RAB20, TRAF7, REEP1, WFDC6, ZNF449, CWF19L1, MCAT, HOXC4, LEO1, DOCK6,
APOLD1, YME1L1, RYR1, NDUFA1, PAFAH1B2, TRUB2, NTN5, SLC6A6, PRR5, NDUFAF4, HIF1AN, MARK2, PTGES2, SLC31A1, B3GNT9, MTRES1, PMEL, FASN, CFAP263, PITRM1, RBM15, FAM162A, GATAD2A, COA6, TMEM68,
ARTN, NDUFB11, AANAT, FMO1, RNASE4, CFAP161, VPS37C, JAK3, SMARCC1, MIPEP, AASDH, SFTPD, NDUFA5, COQ6, CCDC137, GPR26, TP53I3, RETNLB, ZBTB10, TBC1D30, ANKRD11, CEP55, CANX, RAB30, CERS2,
SIDT1, ANKRD34C, IRF9, UNKL, SGK1, STPG3, HSPA14, UQCC1, LYZL4, PIGL, GDF11, GTPBP8, OXSM, PTP4A1, MARVELD2, CPAP, PTPN7, DARS2, KLHL40, PUS10, WDR20, PRAMEF1, NDUFA10, FAM185A, STING1,
SP1, CAPZA1, CCDC74A, CDRT15L2, PCDH9, MRM2, NUP42, TRAM1L1, DNAJC4, RTN4IP1, LYAR, AGPAT4, USB1, XAGE5, HIC2, ATP13A1, CANT1, IMMT, CCNE1, CRYZL1, PCYT2, HILPDA, DCPS, ATXN3, SDHA,
PTDSS1, PAX6, SFXN4, CTSS, MAP1LC3A, DOCK4, ZMAT4, COA3, PLEKHN1, KNCN, SPIB, DRAXIN, SYNJ2, NOX1, HLA-DOB, COG7, C1orf226, PPM1E, GDF1, NTMT1, TUBB3, DNAJB12, SDCBP, OBSL1, SMG9,
PIH1D1, CD53, CCDC85B, GIMAP1, GIMAP6, NT5DC3, D2HGDH, TAF13, PDZD2, SLC6A8, MRPS17, DDX28, MDFI, SYNJ1, CHAC1, HNRNPA1L2, PLEKHA8, TNRC6C, NME5, STUB1, ADGRA3, EEIG1, ZNF394, UBE2B, LHFPL1,
ROCK1, ZBED8L, NEUROG1, DAZAP2, LYSMD1, SULT1A1, KCNIP1, NDUFAF3, SLC52A1, TXNDC15, MGAM, GGA1, TREM2, STAG3, POLG2, MRPL48, DUS4L, LMOD1, PRDX6, RPGRIP1, DPH1, PRAM1, LENG8, CEP290, MAP1LC3B,
G6PD, CACNG1, OR5M8, IL22RA1, SHD, TYRO3, KCNH2, XAGE2, SYP, ST3GAL3, FBXL8, TBL1XR1, CBX3, SUN5, EGR1, ANO5, UQCR10, SMO, FZD7, OMA1, PDSS1, TTC5, CMTR2, PDE6D, TNFRSF17,
MTRF1L, CYP4X1, VPS9D1, DCAF8, RAB43, SLC25A39, SKIC2, MRFAP1, GET4, RPUSD4, TRMT13, STK10, CENPF, TMCO2, RNF138, GCSH, HAVCR1, RERE, KNTC1

Link: https://depmap.org/portal/cell_line/ACH-001529
